skeletal muscle satellite cell migration
Danio rerio, Gene Ontology annotations

The orderly movement of a skeletal muscle satellite cell from one site to another. Migration of these cells is a key step in the process of growth and repair of skeletal muscle cells.

Identifier: GO:1902766
Parent terms: is a cell migration
Aspect: biological process
Evidence codes: ISS sequence or structural similarity

Genes annotated directly: involved in, ISS (4):
- rhoac (ras homolog gene family, member Ac)
- rhoab (ras homolog gene family, member Ab)
- rhoaa (ras homolog gene family, member Aa)
- rhocb (ras homolog family member Cb)
